Organism: Mus musculus
Source: Rat Genome Database disease ontology annotations
Evidence codes: IMP mutant phenotype; ISO sequence orthology

Genes annotated directly (46):
- Ada (adenosine deaminase): ISO PMID:20379753
- Adipoq (adiponectin, C1Q and collagen domain containing): disease progression, ISO PMID:23181352
- Bcl2 (B cell leukemia/lymphoma 2): ISO PMID:26581505
- Birc2 (baculoviral IAP repeat-containing 2): exacerbates, ISO PMID:18621506
- Brinp3 (bone morphogenetic protein/retinoic acid inducible neural specific 3): ISO PMID:19787213
- Cav2 (caveolin 2): ISO PMID:20558341
- Ccnd1 (cyclin D1): ISO PMID:26581505
- Cdkn1a (cyclin dependent kinase inhibitor 1A): disease progression, ISO PMID:12162767
- Cxcl15 (C-X-C motif chemokine ligand 15): ISO PMID:31452775
- Egfr (epidermal growth factor receptor): treatment, IMP PMID:19380367
- Erbb3 (erb-b2 receptor tyrosine kinase 3): disease progression, ISO PMID:19691460
- Erbb4 (erb-b2 receptor tyrosine kinase 4): severity, ISO PMID:19691460
- Fancb (Fanconi anemia, complementation group B): ISO PMID:17409780
- Fancc (Fanconi anemia, complementation group C): ISO PMID:17409780
- Fancf (Fanconi anemia, complementation group F): ISO PMID:17409780
- Fancg (Fanconi anemia, complementation group G): ISO PMID:17409780
- Fanci (Fanconi anemia, complementation group I): ISO PMID:17409780
- Fancl (Fanconi anemia, complementation group L): ISO PMID:17409780
- Fancm (Fanconi anemia, complementation group M): ISO PMID:17409780
- Fos (Fos proto-oncogene, AP-1 transcription factor subunit): ISO PMID:26581505
- Fosb (Fos B proto-oncogene, AP-1 transcription factor subunit): ISO PMID:26581505
- Fosl1 (fos-like antigen 1): ISO PMID:26581505
- Fosl2 (fos-like antigen 2): ISO PMID:26581505
- Fubp1 (far upstream element (FUSE) binding protein 1): exacerbates, ISO PMID:32339054
- Gja1 (gap junction protein, alpha 1): ISO PMID:23568744
- Hgf (hepatocyte growth factor): ISO PMID:20848408
- Ifng (interferon gamma): disease progression, ISO PMID:17338814
- Il10 (interleukin 10): disease progression, ISO PMID:17338814
- Il1rl1 (interleukin 1 receptor-like 1): disease progression, ISO PMID:25193287
- Il2 (interleukin 2): ISO PMID:17338814
- Il33 (interleukin 33): disease progression, ISO PMID:25193287
- Jak3 (Janus kinase 3): disease progression, ISO PMID:26860129
- Jun (Jun proto-oncogene, AP-1 transcription factor subunit): ISO PMID:26581505
- Junb (jun B proto-oncogene, AP-1 transcription factor subunit): ISO PMID:26581505
- Jund (jun D proto-oncogene, AP-1 transcription factor subunit): ISO PMID:26581505
- Kdr (kinase insert domain protein receptor): treatment, IMP PMID:19380367
- Map2k4 (mitogen-activated protein kinase kinase 4): ISO PMID:28319306
- Met (met proto-oncogene, receptor tyrosine kinase): ISO PMID:20848408
- Mmp9 (matrix metallopeptidase 9): ISO PMID:26581505
- Mtus1 (mitochondrial tumor suppressor 1): disease progression, ISO PMID:22153618
- Slc1a5 (solute carrier family 1 (neutral amino acid transporter), member 5): disease progression, ISO PMID:24762957
- Slc3a2 (solute carrier family 3 (activators of dibasic and neutral amino acid transport), member 2): disease progression, ISO PMID:24762957
- Slc7a11 (solute carrier family 7 (cationic amino acid transporter, y+ system), member 11): severity, ISO PMID:24762957
- Slc7a5 (solute carrier family 7 (cationic amino acid transporter, y+ system), member 5): disease progression, ISO PMID:24762957
- Sox2 (SRY (sex determining region Y)-box 2): disease progression, ISO PMID:21689966
- Trp53 (transformation related protein 53): ISO PMID:20385474

Disease: tongue squamous cell carcinoma
A head and neck squamous cell carcinoma that is located in the tongue.
Identifier: DOID:0050865
Synonyms: SCCT
Parent terms: is a head and neck squamous cell carcinoma; is a tongue cancer
